Organism: Homo sapiens
Source: ChEA3 tissue library, lymphatic
Content: genes co-expressed with the factor in samples of this tissue

Co-expressed genes (300):
ZNF431, ZNF347, AGO3, ZNF382, ASH1L, MED13, EXOSC6, ZNF587B, FBXL20, ZNF708, PHC3, ZNF587, ZNF8, UBN2, PGBD4, ZNF766, ELK4, RC3H1, USP34, ZNF791, TNRC6B, GABPB2, ZNF169, SLC35E3, ZNF70,
VPS53, KANSL1, ZNF506, SMG1, XPNPEP3, ZNF675, CCDC125, NIPBL, ZBTB8B, SFT2D2, ATXN7L1, KPNA5, CEP350, POU2F1, LRCH3, ARID1B, CFAP54, FAM227A, MYCBP2, JMJD1C, FAM228B, KLHL24, BPTF, ZNF43, PIKFYVE,
AGO1, MAK, ZNF426, MGA, KMT2A, RPAP2, KDM5A, INO80D, HELB, ZBTB24, SLC16A7, KMT2C, TCF20, ZNF850, VPS13D, TUT4, ZNF665, ZNF626, NIN, ADAMTSL3, CREBRF, ZNF623, GIGYF2, ZNF26, GOSR1,
PRR14L, BRWD3, BIRC6, SIN3A, LRP2BP, ZNF483, ZNF493, ZNF814, MCM9, SNX27, ASTN2, USP24, SMCHD1, NRDE2, SETD2, MIPOL1, ASXL2, TAS2R4, AP006285.1, AP006285.2, ZNF398, KIAA1328, ZNF557, CARF, MTRFR,
SPATA31G1, CYB5R5, EYS, ZNF417, DMXL1, SMCR8, ERVW-1, UBR4, FCAR, C6orf163, TLE4, DENND4A, ZBTB20, ASB3, ATP9B, CEP104, OLA1P3, PRRC2C, CCDC30, LCOR, PIAS2, CCDC186, ZNF805, SLC12A6, ZBTB25,
CFAP74, ICA1L, ZFP42, ZDBF2, USF3, C4orf36, VCPIP1, CTD-2245F17.3, RP11-74M13.4, ZNF652, ZNF568, ALMS1, RNF169, TULP4, ACOT11, ZNF555, TLCD3B, KCNC4, SULT1B1, ETFBKMT, NSD1, HNRNPA1P54, RP11-307A17.2, GATAD2B, RP11-169L17.3,
FRK, TMEM45A, KLHL8, C12orf76, LCLAT1, ZNF736, LNPEP, STK33, PHLPP2, TRIM72, LRIG2, TBC1D8B, PEX26, MAPKAPK5, SCAF8, SSH2, RAD51D, C12orf42, TMEM131, MED28, FRYL, GDAP2, RNFT2, REL, KAT6A,
SPEN, ZNF549, ZNF510, PCF11, BACH2, CEP97, ATM, PCDHA4, MAP3K2, PHF3, ATXN3, TMEM212, TET2, DHX36, AC002400.1, HERC2P8, ZNF616, KIAA2012, RICTOR, ALG11, APAF1, INTS6, NEDD4, WAPL, RP11-201O14.1,
RPS19P6, NOPCHAP1, ZNF141, SMAD2, HERC2P5, SOD2, TRRAP, DDX6, FAM241A, CHD2, FTO, MCF2L2, MPV17L, TESK2, ABHD18, ANKLE2, RBM33, GCM1, TTC34, PDZD7, ZNF273, RHBDD1, KMT2D, BBX, ZNF554,
C2CD3, BLOC1S6, ZBTB37, ZNF844, RAB3IP, ZNF527, SIMC1, GYG2P1, BICRAL, DDI2, WDPCP, SON, LRRN2, ZNF829, FSIP2, BRWD1, RREB1, ZNF713, EP300, COBLL1, LRRC57, HOOK3, PIK3C3, ZNF793, ATP10B,
RBM15, OTULIN, SP1, VPS13A, RP11-455G16.1, TSPAN10, PHACTR4, HIVEP1, RP11-397P13.6, MARF1, UTP14C, INTU, TYW5, LRTOMT, ZNF429, CYSLTR1, OTUD3, ZNF621, ZNF233, NCMAP, VPS13B, SRD5A1, VPS13C, ZZEF1, TRPM7,
SAMD8, ICE1, ARFGEF1, ZNF329, RASEF, SHISA9, TBC1D32, CLN5, TMEM154, PGM5P2, LRRC74B, ZNF780B, NR3C1, ZNF470, BTLA, CNOT1, HINFP, AFTPH, UBR5, MDN1, COL19A1, AKAP11, ZNF148, ZNF667, SETX

Transcription factor: ZNF264 (zinc finger protein 264)
